Simpson-Golabi-Behmel syndrome type 2
Mus musculus, Alliance of Genome Resources disease annotations

A syndrome that has material basis in mutation in the OFD1 gene on chromosome Xp22 and is characterized by developmental delay, macrocephaly, and respiratory problems.

Identifier: DOID:0080342
Synonyms: SGBS2
Parent terms: is a X-linked recessive disease; is a syndrome; is a Multiple Abnormalities
Evidence codes: IEA electronic annotation

Associated genes (1):
- Ofd1 (OFD1, centriole and centriolar satellite protein): implicated via orthology, IEA based on OFD1 (Hsa)
